Organism: Mus musculus
Source: miEAA, GO Annotations indirect mature

microRNAs (13):
mmu-miR-182-5p, mmu-miR-9-5p, mmu-miR-467f, mmu-miR-3065-5p, mmu-miR-497b, mmu-miR-140-3p, mmu-miR-96-5p, mmu-miR-669c-3p, mmu-miR-466q, mmu-miR-466f-3p, mmu-miR-329-3p, mmu-miR-340-5p, mmu-miR-362-3p

microRNA set: urea transmembrane transport (GO:0071918)
